regulation of tolerance induction dependent upon immune response
Mus musculus, Gene Ontology annotations

Any process that modulates the frequency, rate, or extent of tolerance induction dependent upon immune response.

Identifier: GO:0002652
Synonyms: regulation of immune response-dependent tolerance induction
Parent terms: is a regulation of tolerance induction; is a regulation of adaptive immune response based on somatic recombination of immune receptors built from immunoglobulin superfamily domains
Regulates: regulates tolerance induction dependent upon immune response
Child terms with annotated genes: positive regulation of tolerance induction dependent upon immune response (1); regulation of peripheral tolerance induction (3)
Aspect: biological process
Evidence codes: IMP mutant phenotype

Genes annotated directly (1):
- Havcr2 (hepatitis A virus cellular receptor 2): involved in, IMP PMID:14556006

Further genes annotated to more specific terms (3):
- Foxp3 (forkhead box P3)
- Tnfrsf14 (tumor necrosis factor receptor superfamily, member 14 (herpesvirus entry mediator))
- Btla (B and T lymphocyte associated)
